cellular respiration (GO:0045333)
Rattus norvegicus, miEAA, GO Annotations indirect mature

microRNAs (1):
- rno-miR-29a-3p
